Organism: Homo sapiens
Source: Enrichr library Rummagene signatures
Set type: gene sets mined from supplementary tables of open-access papers
Resource: https://rummagene.com/

Labelled up (18):
- CCL2 (C-C motif chemokine ligand 2)
- PCDH9 (protocadherin 9)
- CCL20 (C-C motif chemokine ligand 20)
- ID3 (inhibitor of DNA binding 3)
- ID1 (inhibitor of DNA binding 1)
- CXCL1 (C-X-C motif chemokine ligand 1)
- CXCL2 (C-X-C motif chemokine ligand 2)
- PTX3 (pentraxin 3)
- KRT6B (keratin 6B)
- IRF9 (interferon regulatory factor 9)
- KIAA0040 (KIAA0040)
- SHISA2 (shisa family member 2)
- CXCL3 (C-X-C motif chemokine ligand 3)
- SLC30A1 (solute carrier family 30 member 1)
- LCN2 (lipocalin 2)
- ESM1 (endothelial cell specific molecule 1)
- KRT6C (keratin 6C)
- KRT6A (keratin 6A)

Gene list: PMC5833767-41419 2018 303 MOESM1 ESM.docx-0-Up-regulated Genes
Study: PMC5833767
